GO term: regulation of presynaptic cytosolic calcium ion concentration
Species: Drosophila melanogaster
Database: Gene Ontology annotations
Description: Any process that regulates the concentration of calcium in the presynaptic cytosol.
Identifier: GO:0099509
Synonyms: regulation of presynaptic cytosolic calcium levels
Parent terms: is a regulation of cytosolic calcium ion concentration; is a neuron cellular homeostasis
Aspect: biological process
Evidence codes: IMP mutant phenotype

Genes annotated directly (3):
- Dop1R2 (Dopamine 1-like receptor 2): involved in, IMP PMID:26687359
- DAT (Dopamine transporter): involved in, IMP PMID:26687359
- Dop1R1 (Dopamine 1-like receptor 1): involved in, IMP PMID:26687359
